Organism: Homo sapiens
Source: Probes & Drugs

Targets (23):
- BC353_18910: inhibitor; covalent
- KPC-2: inhibitor; covalent; biochemical pActivity 6.73
- OXA-23: biochemical pActivity 5.7
- MRDA: inhibitor; covalent
- BLAUOE-1: inhibitor; covalent
- FOX-4: inhibitor; covalent
- BLACTX-M-15: inhibitor; covalent
- BLATEM-1: biochemical pActivity 8.15
- MECR1: inhibitor; covalent
- BLACTX-M-14: inhibitor; covalent; biochemical pActivity 8.52
- BLA: inhibitor; biochemical pActivity 8.72; drug target
- AMPC: inhibitor; biochemical pActivity 6.04
- OXA-10: inhibitor; covalent
- BLAKPC-2: biochemical pActivity 7.96
- BLAR1: inhibitor; covalent
- BLACTX-M-27: inhibitor
- BLAOXA-33: inhibitor; covalent
- PER-1: inhibitor
- OXA-48: inhibitor; covalent
- BLAPER-2: inhibitor; covalent
- OXA-1: biochemical pActivity 6.89
- BLAC: inhibitor; covalent
- FTSI: inhibitor; covalent

Compound: AVIBACTAM
